brachyolmia
Homo sapiens, Rat Genome Database disease ontology annotations

An osteochondrodysplasia characterized by generalized platyspondyly without significant long bone abnormalities and short stature.

Identifier: DOID:0050690
Synonyms: brachyrachia
Parent terms: is a osteochondrodysplasia
Child terms with annotated genes: brachyolmia-amelogenesis imperfecta syndrome (1); Brachyolmia Type 3 (1)
Evidence codes: EXP inferred from experiment; IAGP association of genotype and phenotype

Genes annotated directly (2):
- LTBP3 (latent transforming growth factor beta binding protein 3): EXP from CTD PMID:25669657
- TRPV4 (transient receptor potential cation channel subfamily V member 4): IAGP from ClinVar PMID:20425821; IAGP from ClinVar PMID:22419508; IAGP from ClinVar PMID:22689196; 4 more
